# migration

Organism: Homo sapiens
Source: Harmonizome dataset Phosphosite Textmining Biological Term Annotations
Set type: biological term
Association: protein-biological term associations by occurrence of biological term in abstracts of publications describing phosphosite on protein
Measurement: association by text-mining

Genes (385):
SORBS3, IKBKB, CORO1A, MYL12B, PTPN6, CFL1, PDZK1, EIF4E, NF2, SKAP2, PAK2, EPHB1, PRKCB, GNG12, MIF, PRKCD, APBB1, DOCK1, ADD1, MAP2K1, KRT8, PDGFRB, LIMA1, H2AX, ERBB3,
ARAP3, PECAM1, ARHGAP22, FOSL1, KIT, PFN1, GMFG, CORO1C, CDC42, ESR1, H3C1, ICAM3, NFKBIA, SRC, PRKCE, EPHB2, GIT1, BAG3, ARHGDIA, DYNC1I2, ITGB5, AR, PRKCA, FGFR3, RHOU,
HDAC9, STAT3, CAV1, MAP3K11, MAPK9, G6PD, INPP5D, LRATD1, FYB1, ARHGEF4, TRADD, PKD1, FTH1, VAV1, NRP1, GFAP, GCSAM, ITGB3, FPR1, NEUROG2, FLT1, PLCG2, ALOX5, CIB1, SH2B1,
PXN, NOS3, LCK, F3, CCR2, F11R, RRAS, FYN, IFI16, TGFBR1, TNFRSF1A, ABL2, SPTAN1, ACLY, PDPK1, HDAC4, KRT18, STMN3, YES1, ACTN1, SPHK2, RDX, ACACA, VIM, PIKFYVE,
ETV1, SERPINF1, SPN, CD247, MMP14, UIMC1, CASP8, PEAK1, SH2D3C, ITGB2, SSH2, TACC3, AMOTL2, FHOD1, VCL, MAPKAPK2, PTPN11, FOS, MYCL, PPP2CA, FLT4, CRKL, RALB, PSMB6, IGF2BP1,
INPPL1, PPP1R1B, PRKAA1, TNS3, TP53, JAK2, RBM17, RABEP1, CCDC88A, ZAP70, LAMTOR5, PTPN12, WAS, PLAU, ABI1, ROCK2, DPYSL2, DAB1, CTNNB1, MYH9, ARHGEF7, EPHA3, PAK4, CHUK, XBP1,
MRTFA, APC, CCND1, MID1, BAD, NGEF, CRK, NANOG, TRIP6, DLG1, NDEL1, DOCK7, H3-3B, GSK3A, MARCKS, CBL, SDC4, NUP153, CXCR4, USP8, FLII, RTKN, CDCP1, RPTOR, TJP1,
LASP1, ACP1, RELA, CDKN1B, CCR5, NOXA1, AGAP2, CUX1, INSR, SMAD3, TLN1, SWAP70, ELMO1, DLG4, SHC1, PIP5K1C, STAT5A, EPHA2, ITGA4, ITGB4, MARCKSL1, TIAM1, KDR, DBNL, CDK5R2,
DOK2, PML, PTK2B, NDE1, ERBB2, YAP1, STAT6, GJA1, NREP, POU3F2, PAK1, SH3GL1, PPP1R12A, RB1, DDR1, BCAR1, WASF2, GRB7, PTPRA, CTNND2, ASAP3, PREX1, PTK2, EZR, PRL,
CDKN1A, ARHGAP5, DOK1, STK24, RIN1, BMX, VIL1, CDK1, KARS1, PHB1, CDK5R1, PIK3R1, LYN, PPP1R14A, CLASP2, NEDD9, AMPH, RICTOR, MAPK10, RPS6KA1, AQP9, DCC, PRKAA2, STAR, CIC,
LAT, GRK2, GORASP1, MAPK7, KCNN4, ITGB7, IRAK1, PARVA, PLN, LIMK2, PTEN, JUN, PALLD, RET, CDC25C, RACK1, S1PR1, GRIA1, PLD2, AKT1, FSCN1, STAT1, MAPK1, HDAC5, SMAD2,
HDAC7, MET, SIRPA, ITGAM, KIF2C, TPM1, CDK4, PARD6A, FGD1, BTK, CDK5, CTTN, TEK, NUMB, RUNX2, FLNA, SRCIN1, ITGB1, NTRK1, MOS, CDH5, HSPB1, MSN, TSC2, WBP2,
PRKACA, OCLN, CD44, PDE4D, RPS6KB1, PRKCZ, KIF11, DCD, ARHGEF2, WASL, MAPK14, DNM2, SKI, SIRT2, SSH1, ACTN4, PARD3, ICAM1, CLIP1, RPS6, MPL, ATF2, ITGA3, PLCG1, FOXO1,
SH2B3, ELAVL1, MAP2K2, CORO1B, MACF1, ASIC1, GAB2, CRMP1, CAMK2D, BCR, GSK3B, VASP, PRKD1, MYL9, PCBP1, L1CAM, TGM2, CLDN5, ABL1, DISC1, DAB2, DCX, WASF3, STMN1, CNTROB,
LIMK1, HCLS1, FGFR1, PDE5A, MAPK3, IGF1R, SLC9A1, USP4, CNN3, EZH2, CSNK1E, MTOR, CREB1, EGFR, MAPK8, ENG, HNRNPC, ENOX2, CANX, PDGFRA, DIXDC1, NUP50, PAK3, HMGB1, CALD1,
STMN2, RAF1, SP1, DTL, SYK, CDH2, DAPK1, ACAP1, ANXA2, SNAI1
